Structure: DAMv2 lineage neuron
Species: Drosophila melanogaster
Database: Alliance of Genome Resources curated wild-type expression
Description: Any neuron (FBbt:00005106) that develops from some neuroblast DAMv2 (FBbt:00100512).
Identifier: FBbt:00100638
Synonyms: DAMv2 lineage neuron
Parent terms: is a anterior ectoderm derivative; is a CNS neuron

Genes expressed here (1):
- sim (single-minded): (third instar larval stage, immunohistochemistry) PMID:21945234; (second instar larval stage, immunohistochemistry) PMID:21945234; 2 more
